HOXA9 (homeobox A9)
Homo sapiens, ChEA3 tissue library, endocrine glands

Content: genes co-expressed with the factor in samples of this tissue

Co-expressed genes (300):
RPL31P2, AC009950.1, UBE2Q2P16, NANOS3, RP11-567M21.3, OR6C72P, DAB2, SIGLEC14, APOO, TEN1, PAGE2B, RP11-144O23.22, ANKRD20A17P, GABRP, RPL23AP28, GNAQP1, DNMT3L, SHC1P2, TNNI3K, TRNT1, LILRB2, RPL5P12, ADAP2, B4GAT1, SLC22A3,
TCP11, LAMB4, CD300A, RP11-266L9.1, DCLRE1CP1, DRC7, ANGPT4, SUGT1P2, HSF2BP, AL592183.1, UBE2Q2P6, RAD51AP2, CDH10, FZD9, PRG4, HORMAD2, HHIP, BEST2, DRGX, HAVCR2, GTF2IRD1P1, PAX3, LGALS17A, FHP1, NANOGP1,
AADAT, AC005017.2, RP11-467L19.8, RP11-295H24.3, RP11-603B24.1, RP11-6B6.3, ACTG1P19, OR3A1, GARIN1B, OR13C3, OR8B6P, PCDHB17P, RP11-560B16.5, GABARAPL3, SLC8A3, RP13-580B18.2, GNMT, HERC2P7, SPO11, RP11-366M4.17, RPS3AP1, RP11-123M21.2, RP11-138H8.4, CXorf58, RPL12P34,
RPS24P17, RP11-1072N2.2, ACSM6, AC098831.4, ENSAP1, HMGA1P3, OR8B7P, MTMR8, CH17-5A7.1, DDX50P2, PRKAR2B, RP3-514P16.1, TMEM39A, FH, FBXO45, TERB1, HSPD1P11, HNRNPA3P12, TFB1M, SVOP, RP11-129B9.1, VSTM2A, SMC1B, RPSAP18, RPL23AP62,
ARSG, SYNGR4, RP11-290L7.5, FAUP2, DNAJC5G, SPATA22, RP5-1107A17.2, RP11-65N13.6, RPS15AP12, RNF130, SCRN3, ZDHHC22, LINC03042, TMIGD3, APOBEC3G, NPAP1P3, MGAT4EP, TPM3P9, HEATR3, ODF1, RPL6P25, PRR23B, UGT2B11, TEN1-CDK3, RANP4,
NPM1P35, SIGLEC9, RP11-139K1.2, PRAME, LGALS9B, RP3-399J4.2, FOLR2, GTF3C2, ZFRP1, GPBAR1, FGL1, RPS24P13, CABP4, RP11-755J8.1, RP11-177B4.1, RPS4XP9, TPI1P1, RP11-439E19.6, DBNDD1, FANCL, FOLH1B, AL360294.1, PHB1P19, KCNV2, APBB1IP,
TAFA3, ARFGAP3, ARHGAP42P5, HOXD10, MTSS1, RP11-277P12.6, RP1-121G13.3, LINC00933, PMS2P10, GLULP3, RBMXL2, MTND6P7, RAB40AL, SYF2P2, RP11-501C14.7, CYLC2, PDE6H, PCDHB5, SIGLEC29P, RNASE1, ZNF479, GNGT2, REEP1, WDR45BP1, BACH2,
KRTAP4-11, FMNL1, FRG1BP, PRELID3BP3, RP11-466C23.5, FCGR3A, WBP1LP7, RP11-1195F20.7, CD200R1, AL928654.7, RPSAP53, SSUH2, IL10, ADGRE4P, CD200R1L, DUX4L19, PXDNL, HK3, RUNX3, UBE2V2P2, RPL7L1P9, RP11-136I14.3, APELA, FLRT1, AC015688.3,
C1QBP, FEZ1, MTND1P11, FCGR3B, ADAD1, SPIC, BCAT2, AC092568.1, SEPTIN7P5, RHOXF1, CH17-13I23.1, BANF1P4, TKTL1, NUDT12, AC108039.1, ADH6, C22orf46P, HMGB3P23, MIA-RAB4B, AC008686.1, ITSN1, PIP5K1P2, CTD-2311A18.1, TCAIM, SEPTIN14P19,
AC069154.4, RARS1P1, AC026248.1, GPR34, RP11-257K9.8, CXCR2P1, RTCA, PPATP1, SMIM2, RLN2, RAB40A, SKOR1, WDR37, DUTP8, RBM8B, HSPE1P27, AXDND1, RP4-595K12.2, AL031601.4, RP11-1319K7.1, RP11-195E2.2, RP11-534I8.1, TBX6, MTCO1P17, IL12B,
RPL23AP24, HESX1, HPGDS, SNX19P1, HRH2, P2RY10BP, KBTBD7, ANP32BP3, OR2T2, NCK1, SLC16A10, CTD-2139B15.1, SIGLEC16, RPL31P12, RP11-467H10.1, EBI3, RP3-497J21.1, CACNG2, RP11-149F8.3, CFAP410, RPS6KL1, RP4-717M23.2, OR2AF1P, RP11-814E24.3, ADAM6,
RP11-82O19.2, TYW3, RAET1G, RP11-364P2.2, TASL, CTD-2370N5.3, PCDHB18P, RP11-307L3.2, SIGLEC10, CCR6, RP11-349N19.2, RP11-410L14.1, HORMAD1, GABRA6, FHIT, RP11-545M17.3, DNAL1, AKR1C8, GSTP1P1, LRRC37A9P, COX7CP1, NPM1P17, PROZ, RP11-444J21.2, SUPT20HL2
